hsa-miR-4761-5p
Homo sapiens, Harmonizome dataset TargetScan Predicted Nonconserved microRNA Targets

Link: http://www.targetscan.org/cgi-bin/targetscan/vert_70/targetscan.cgi?mirg=hsa-miR-4761-5p
Set type: microRNA
Association: target gene-microRNA associations predicted using nonconserved miRNA seed sequences
Measurement: association by computational motif search

Genes (392):
FGFBP3, PCDHB5, CREBL2, FOXD4L5, CDK5RAP2, PTER, TRIM64, SYPL1, LSMEM1, CYP2A7, CYP2A13, TLL2, FOXD4L4, SH3D19, NOAZFP, NHEJ1, SECISBP2L, PDE8A, HMGA2, TRIM64B, NPL, PRKAB1, HMGN2, RIOK2, TRIM40,
ZNF626, TIPE2, ABCC9, ANKS4B, URB1, RSKR, CYP2A6, HDAC9, CAMK2N1, MRFAP1L1, SLC5A5, OSBPL5, PDE6A, ZNF649, AXL, KIAA0513, BORCS5, GRM1, ZNF701, ATG12, VSIG1, USP15, RTTN, YIPF2, PDE11A,
COL9A1, PDGFC, RPIA, FBXO31, FPR1, TMCC3, PEG10, CD40, CDT1, TCTN3, C11orf21, ACAD11, MT1F, FBXL17, BTBD3, SFTPA2, ZNF716, PAIP1, DEPP1, VXN, PADI2, AZGP1, MSL3, ZNF536, USP32,
CDK12, GSE1, CIT, SH3GLB1, TRADD, RTL4, TBX6, DELE1, POLR3F, HS6ST2, ULK1, MTERF1, ZNF507, CD34, ALDH1B1, SLC9D1, MXD1, KCTD20, TCF7L2, DSC1, ZNF540, ZNF470, ERICH3, ZC4H2, ZNF266,
RAD52, SOCS7, LGR6, FBXL12, TMEM101, MRE11, HDIP1, USB1, HM13, BLOC1S2, ATG4B, APOL4, FLG2, CDH23, INPP5E, FDX1, OPRM1, KCNA1, KIF15, HSBP1L1, MICB, CHID1, SSH2, DSG2, TSPAN14,
GGA3, CABLES1, GCFC2, FAM120C, SIM2, ANXA13, DNAI4, ERICH1, SCRN3, ZFP28, NFKBIZ, HS3ST6, ZNF24, DTD2, SCRN1, YWHAB, FAM163B, RERG, DRC8, IMPG2, PIRT, UTS2B, SNX1, SH3BP2, IFIT2,
SESTD1, HYPK, TIFA, COQ9, CXCL3, KNSTRN, EIF4B, TTC23, PRSS12, DHRS3, PDLIM4, XIRP2, USH1G, INPP4B, SEL1L3, TRPC4, TGM2, SERBP1, CD86, SH3RF3, TPD52L3, AK9, ADGRL3, CENPN, KIF16B,
TMED2, TEX56P, DCTN1, ZXDA, SFRP5, KLF4, SIRT6, PPFIA4, MXRA8, IL19, ENPP6, DUSP3, CAPN2, PHLDA3, OS9, ZNF570, ZNF12, GINS1, ZNF468, RPP38, GLYAT, CD93, SH3PXD2B, LRTOMT, MED26,
STIMATE, ASB4, ZBTB39, ELOA, RBPJ, OSBPL2, SLC2A5, MFSD12, RCN1, ZFP37, SETD5, F2RL3, PMM2, PRSS23, SLC35E2B, WDR26, SMAD1, ZNF670, STS, THG1L, SLC35E2A, MAPK12, ANKMY2, SPRY4, INVS,
EPHB4, GPM6B, MIS12, GPM6A, PATE4, PKNOX1, ZDHHC23, IRAK3, ABCC5, ANKLE2, KRTAP11-1, ZNF212, NIPSNAP3B, ANKRD26, BTN3A2, PLIN4, GCM2, GFRA2, ANKRD28, SOX17, SLC4A5, ZNF880, PLA2G5, AVPR1A, MEIG1,
STX6, ZNF480, KLHDC2, HMBOX1, THEM6, DRG1, MIEF1, MTMR4, NUDT18, ABLIM3, TSPOAP1, KANSL3, PIGK, DDX46, IPO11, CCDC170, OR10H2, UGT3A2, CCDC191, SRRM4, ALOX15B, FEN1, STAC, PARP11, RCBTB1,
DENND11, ZNF317, NBN, CCT4, MMACHC, HEXIM1, GARRE1, PLA2G1B, ALDH5A1, DSG4, HTR1D, RPL28, CDS1, PRKAR1B, CLPTM1L, PTGER4, TRIM39, ACSL1, THRA, DHRS12, ADD2, PNPO, SMIM14, PRKACB, CBLN2,
CYLC2, SPATA6, PTPRJ, RBM19, IL22RA2, GLRX, HUWE1, RUNDC3A, SEPTIN8, XKR9, ZNF583, G2E3, CIITA, PSME3, WNT2, ZMYM2, ZNF761, ATXN2L, AKNA, SPRR2E, SAR1A, NEK1, EHBP1, CAPN5, GNB4,
TOR1AIP1, MAD1L1, HMMR, AMER1, NFS1, ARFGAP1, CAPN14, MLLT3, UTP11, SERTAD3, CACYBP, LRP1B, CUL4A, SLC13A5, ZNF587, LRTM2, RTN4RL1, MOSPD2, PAX7, ARL13A, VNN1, TBC1D10B, PGAP1, SGK1, UBE2D3,
DZIP3, MTMR9, SIM1, MRTO4, IGSF1, AJUBA, LCE2A, TMEM230, THEM4, URB2, MCL1, EXOC8, NTRK3, RSPO2, STX11, PANK1, PHF20L1, GRPR, EIF2S2, CPLX4, ZNF561, ZNF483, ORC2, CCDC122, GUCY1A1,
SERINC5, ESR1, MEGF9, RHOBTB1, MED21, PTPN1, USH2A, MCPH1, POFUT2, FRYL, SLC25A27, KRTAP9-2, KRTAP9-8, RNF187, DCDC1, ZFP90, DACT2
